GO term: transport across blood-brain barrier
Species: Homo sapiens
Database: Gene Ontology annotations
Description: The directed movement of substances (e.g. macromolecules, small molecules, ions) through the blood-brain barrier.
Identifier: GO:0150104
Synonyms: transport across BBB; transport across blood brain barrier
Parent terms: is a vascular transport
Child terms with annotated genes: lipid transport across blood-brain barrier (5); xenobiotic transport across blood-brain barrier (4)
Aspect: biological process
Evidence codes: IDA direct assay; IEA electronic annotation; IGI genetic interaction; IMP mutant phenotype; ISS sequence or structural similarity; NAS non-traceable author statement; TAS traceable author statement

Genes annotated directly (86):
- SLC6A1 (solute carrier family 6 member 1): involved in, NAS PMID:30280653
- SLC15A2 (solute carrier family 15 member 2): involved in, NAS PMID:30280653
- SLC7A8 (solute carrier family 7 member 8): involved in, NAS PMID:30280653
- SLC1A1 (solute carrier family 1 member 1): involved in, NAS PMID:26590417; NAS PMID:30280653; ISS (has target start location basal plasma membrane; has target end location apical plasma membrane; part of L-aspartate transmembrane transport; has target start location basal plasma membrane; has target end location apical plasma membrane)
- INSR (insulin receptor): involved in, NAS PMID:26590417; NAS PMID:30280653
- SLC4A3 (solute carrier family 4 member 3): involved in, NAS PMID:30280653
- LRP1 (LDL receptor related protein 1): involved in, NAS PMID:26590417; NAS PMID:30280653; ISS; ISS (occurs in brain microvascular endothelial cell; has input APP)
- SLC1A3 (solute carrier family 1 member 3): involved in, NAS PMID:26590417; NAS PMID:30280653; ISS (has target start location basal plasma membrane; has target end location apical plasma membrane; part of L-aspartate transmembrane transport; has target start location basal plasma membrane; has target end location apical plasma membrane)
- LRP3 (LDL receptor related protein 3): involved in, NAS PMID:30280653
- SLC22A1 (solute carrier family 22 member 1): involved in, NAS (has input 1-methyl-4-phenyl-1,2,3,6-tetrahydropyridine; part of cellular detoxification) PMID:20477935; NAS PMID:26590417; NAS PMID:30280653
- SLC6A6 (solute carrier family 6 member 6): involved in, NAS PMID:26590417; NAS PMID:30280653
- AVPR1A (arginine vasopressin receptor 1A): involved in, NAS PMID:26590417; NAS PMID:30280653
- LRP2 (LDL receptor related protein 2): involved in, NAS PMID:26590417; NAS PMID:30280653
- SLC3A2 (solute carrier family 3 member 2): involved in, NAS PMID:27912058
- SLC7A5 (solute carrier family 7 member 5): involved in, NAS PMID:26590417; NAS PMID:27912058; NAS PMID:30280653
- SLCO3A1 (solute carrier organic anion transporter family member 3A1): involved in, NAS PMID:30280653
- SLC38A5 (solute carrier family 38 member 5): involved in, NAS PMID:26590417; NAS PMID:30280653
- SLC22A5 (solute carrier family 22 member 5): involved in, NAS PMID:26590417; NAS PMID:30280653; ISS (has input O-acetyl-L-carnitine; part of (R)-carnitine transmembrane transport)
- SLC2A1 (solute carrier family 2 member 1): acts upstream of or within, IMP PMID:1714544 | involved in, NAS PMID:10227690; IGI with SLC2A3, SLC5A1 (occurs in brain microvascular endothelial cell) PMID:23975336; NAS PMID:26590417; IMP (occurs in brain microvascular endothelial cell) PMID:28993322; 1 more
- SLC12A2 (solute carrier family 12 member 2): involved in, NAS PMID:30280653
- SLC2A3 (solute carrier family 2 member 3): involved in, IGI with SLC2A1, SLC5A1 (occurs in brain microvascular endothelial cell) PMID:23975336
- ATP1A4 (ATPase Na+/K+ transporting subunit alpha 4): involved in, NAS PMID:30280653
- MFSD2A (MFSD2 lysolipid transporter A, lysophospholipid): involved in, NAS PMID:26590417; NAS PMID:30280653
- SLC5A6 (solute carrier family 5 member 6): involved in, IMP (has input biotin; has input pantothenic acid) PMID:25809983; NAS PMID:26590417; NAS PMID:30280653
- ABCC1 (ATP binding cassette subfamily C member 1 (ABCC1 blood group)): involved in, NAS PMID:26590417; NAS PMID:30280653
- SLC38A3 (solute carrier family 38 member 3): involved in, NAS PMID:26590417; NAS PMID:30280653
- SLC22A3 (solute carrier family 22 member 3): involved in, NAS PMID:26590417; NAS PMID:30280653
- ABCC4 (ATP binding cassette subfamily C member 4 (PEL blood group)): involved in, NAS PMID:26590417; NAS PMID:30280653
- SLCO1C1 (solute carrier organic anion transporter family member 1C1): involved in, NAS PMID:26590417; NAS PMID:30280653
- TFRC (transferrin receptor): involved in, NAS PMID:26590417; NAS PMID:30280653
- SLC28A2 (solute carrier family 28 member 2): involved in, NAS PMID:26590417; NAS PMID:30280653
- ATP2B4 (ATPase plasma membrane Ca2+ transporting 4): involved in, NAS PMID:30280653
- SLC5A5 (solute carrier family 5 member 5): involved in, NAS PMID:30280653
- SLC7A3 (solute carrier family 7 member 3): involved in, NAS PMID:26590417; NAS PMID:30280653
- ATP2A3 (ATPase sarcoplasmic/endoplasmic reticulum Ca2+ transporting 3): involved in, NAS PMID:30280653
- SLC2A4 (solute carrier family 2 member 4): involved in, NAS PMID:30280653
- ATP8A1 (ATPase phospholipid transporting 8A1): involved in, NAS PMID:30280653
- AGER (advanced glycosylation end-product specific receptor): involved in, IDA (has input APP) PMID:23973487; NAS PMID:26590417; NAS PMID:30280653
- SLC4A8 (solute carrier family 4 member 8): involved in, NAS PMID:30280653
- AVPR1B (arginine vasopressin receptor 1B): involved in, NAS PMID:30280653
- ABCC3 (ATP binding cassette subfamily C member 3): involved in, NAS PMID:26590417; NAS PMID:30280653
- NHERF1 (NHERF family PDZ scaffold protein 1): involved in, NAS PMID:30280653
- SLC38A1 (solute carrier family 38 member 1): involved in, NAS PMID:26590417; NAS PMID:30280653
- SLC5A1 (solute carrier family 5 member 1): involved in, IGI with SLC2A1, SLC2A3 (occurs in brain microvascular endothelial cell) PMID:23975336; NAS PMID:26590417; NAS PMID:30280653
- SLC44A1 (solute carrier family 44 member 1): involved in, NAS PMID:26590417; NAS PMID:30280653
- SLC19A1 (solute carrier family 19 member 1): involved in, TAS PMID:28885847; NAS PMID:30280653
- SLC29A2 (solute carrier family 29 member 2): involved in, NAS PMID:26590417; NAS PMID:30280653
- ATP1B2 (ATPase Na+/K+ transporting subunit beta 2): involved in, NAS PMID:30280653
- SLC2A13 (solute carrier family 2 member 13): involved in, NAS PMID:26590417; NAS PMID:30280653
- SLC7A2 (solute carrier family 7 member 2): involved in, NAS PMID:30280653
- SLC27A1 (solute carrier family 27 member 1): involved in, NAS PMID:26590417; NAS PMID:30280653
- SLC29A1 (solute carrier family 29 member 1 (Augustine blood group)): involved in, NAS PMID:26590417; NAS PMID:30280653
- SLC6A20 (solute carrier family 6 member 20): involved in, NAS PMID:30280653
- LEPR (leptin receptor): involved in, NAS PMID:26590417; NAS PMID:30280653
- FLVCR2 (FLVCR choline and putative heme transporter 2): involved in, ISS; IEA
- KCNJ8 (potassium inwardly rectifying channel subfamily J member 8): involved in, NAS PMID:30280653
- SLC7A1 (solute carrier family 7 member 1): involved in, NAS PMID:26590417; NAS PMID:30280653
- SLC13A3 (solute carrier family 13 member 3): involved in, NAS PMID:30280653
- SLC4A4 (solute carrier family 4 member 4): involved in, NAS PMID:30280653
- SLCO2B1 (solute carrier organic anion transporter family member 2B1): involved in, NAS PMID:26590417; NAS PMID:30280653
- SLC6A17 (solute carrier family 6 member 17): involved in, NAS PMID:30280653
- SLC24A3 (solute carrier family 24 member 3): involved in, NAS PMID:30280653
- SLC22A8 (solute carrier family 22 member 8): involved in, NAS PMID:26590417
- ABCB1 (ATP binding cassette subfamily B member 1): involved in, NAS PMID:26590417; NAS PMID:30280653
- ABCC9 (ATP binding cassette subfamily C member 9): involved in, NAS PMID:30280653
- SLC29A4 (solute carrier family 29 member 4): involved in, NAS PMID:26590417; NAS PMID:30280653
- SLC6A9 (solute carrier family 6 member 9): involved in, NAS PMID:26590417; NAS PMID:30280653
- SLC8A2 (solute carrier family 8 member A2): involved in, NAS PMID:30280653
- ABCA2 (ATP binding cassette subfamily A member 2): involved in, NAS PMID:26590417; NAS PMID:30280653
- SLC6A13 (solute carrier family 6 member 13): involved in, NAS PMID:30280653
- SLC1A5 (solute carrier family 1 member 5): involved in, NAS PMID:26590417; NAS PMID:30280653; ISS
- SLC2A10 (solute carrier family 2 member 10): involved in, NAS PMID:30280653
- SLC5A3 (solute carrier family 5 member 3): involved in, NAS PMID:26590417; NAS PMID:30280653
- ATP1A2 (ATPase Na+/K+ transporting subunit alpha 2): involved in, NAS PMID:30280653
- SLC38A2 (solute carrier family 38 member 2): involved in, NAS PMID:26590417; NAS PMID:30280653
- SLC22A2 (solute carrier family 22 member 2): involved in, NAS (has input 1-methyl-4-phenyl-1,2,3,6-tetrahydropyridine; part of cellular detoxification) PMID:20477935; NAS PMID:26590417; NAS PMID:30280653
- ABCG2 (ATP binding cassette subfamily G member 2 (JR blood group)): involved in, NAS PMID:26590417; NAS PMID:30280653
- SLC1A2 (solute carrier family 1 member 2): involved in, NAS PMID:26590417; NAS PMID:30280653; ISS (has target start location basal plasma membrane; has target end location apical plasma membrane; part of L-aspartate transmembrane transport; has target start location basal plasma membrane; has target end location apical plasma membrane)
- SLC16A7 (solute carrier family 16 member 7): involved in, NAS PMID:26590417
- ABCC5 (ATP binding cassette subfamily C member 5): involved in, NAS PMID:26590417; NAS PMID:30280653
- ABCC2 (ATP binding cassette subfamily C member 2): involved in, NAS PMID:26590417; NAS PMID:30280653
- SLC27A4 (solute carrier family 27 member 4): involved in, NAS PMID:26590417; NAS PMID:30280653
- SLC16A12 (solute carrier family 16 member 12): involved in, NAS PMID:30280653
- SLC1A4 (solute carrier family 1 member 4): involved in, NAS PMID:26590417; NAS PMID:30280653
- SLC16A2 (solute carrier family 16 member 2): involved in, NAS PMID:26590417; IMP (has target start location apical plasma membrane; has target end location basolateral plasma membrane; has input 3,3',5-triiodo-L-thyronine; has target start location apical plasma membrane; has target end location basolateral plasma membrane) PMID:28526555; NAS PMID:30280653
- SLC16A1 (solute carrier family 16 member 1): involved in, NAS PMID:26590417; NAS PMID:30280653

Complexes and other annotated entities (1):
- LAT1-4F2 heteromeric amino acid transporter complex: involved in, NAS PMID:27912058

Further genes annotated to more specific terms (2):
FABP5, CD36
